Gene list: FANCONI ANAEMIA NUCLEAR COMPLEX
Species: Homo sapiens
Database: Enrichr library COMPARTMENTS Curated 2025
Set type: proteins located in a subcellular compartment
Resource: https://compartments.jensenlab.org/Search

Genes (13):
FANCA, FANCG, FANCC, FANCL, CENPX, FAAP20, FANCF, CENPS-CORT, FANCE, FANCM, FANCB, FAAP100, FAAP24
